4'-Demethylepipodophyllotoxin
Homo sapiens, DSigDB

Evidence: PubChem bioassay activity

Targets (3):
- AHR (aryl hydrocarbon receptor): AhR Potency (uM) 26.6032 uM
- AR (androgen receptor): Potency 0.19 uM; Ratio Potency (uM) 0.221476 uM
- TDP1 (tyrosyl-DNA phosphodiesterase 1): Potency 0.1 uM; Potency 0.1122 uM
